# bone mineralization

Organism: Gallus gallus
Source: Gene Ontology annotations
Aspect: biological process
Evidence codes: IBA biological aspect of ancestor; IEA electronic annotation; ISA sequence alignment; ISS sequence or structural similarity; TAS traceable author statement

The deposition of hydroxyapatite, a form of calcium phosphate with the formula Ca10(PO4)6(OH)2, in bone tissue.

Genes annotated directly (5):
- ALPL (alkaline phosphatase, biomineralization associated): involved in, IBA; IEA; ISS
- PHOSPHO1 (phosphoethanolamine/phosphocholine phosphatase): involved in, IEA; ISS
- PTN (pleiotrophin): involved in, ISA PMID:19526365
- IBSP (integrin binding sialoprotein): involved in, IBA
- ANXA2 (annexin A2): involved in, TAS PMID:10956650

Genes annotated directly: involved in, IEA (12):
ANKH, ATF4, BGN, CER1, CLEC3B, ENPP1, LGR4, MMP13, PRICKLE1, PTH, PTHLH, SBDS

Further genes annotated to more specific terms (1):
IGF1

Identifier: GO:0030282
Parent terms: is a biomineral tissue development; is a animal gross anatomical part developmental process; part of ossification
Child terms with annotated genes: bone mineralization involved in bone maturation (2)
